microRNA set: G protein-coupled neurotensin receptor activity (GO:0016492)
Species: Homo sapiens
Database: miEAA, GO Annotations indirect mature

microRNAs (57):
- hsa-miR-1185-5p
- hsa-miR-1273h-5p
- hsa-miR-6883-5p
- hsa-miR-6871-5p
- hsa-miR-3605-5p
- hsa-miR-3689c
- hsa-miR-6130
- hsa-miR-1285-3p
- hsa-miR-661
- hsa-miR-7155-5p
- hsa-miR-6860
- hsa-miR-6742-3p
- hsa-miR-6129
- hsa-miR-485-5p
- hsa-miR-6884-5p
- hsa-miR-26b-5p
- hsa-miR-4701-3p
- hsa-miR-4728-5p
- hsa-miR-4731-5p
- hsa-miR-3689b-3p
- hsa-miR-615-5p
- hsa-miR-3689a-3p
- hsa-miR-30b-3p
- hsa-miR-149-3p
- hsa-miR-4710
- hsa-miR-6736-5p
- hsa-miR-1262
- hsa-miR-4510
- hsa-miR-4756-5p
- hsa-miR-6780a-5p
- hsa-miR-1321
- hsa-miR-2392
- hsa-miR-6785-5p
- hsa-miR-7704
- hsa-miR-6776-5p
- hsa-miR-6825-5p
- hsa-miR-4505
- hsa-miR-5787
- hsa-miR-1249-5p
- hsa-miR-6735-3p
- hsa-miR-378g
- hsa-miR-6127
- hsa-miR-7106-5p
- hsa-miR-4779
- hsa-miR-765
- hsa-miR-4486
- hsa-miR-612
- hsa-miR-5189-5p
- hsa-miR-6799-5p
- hsa-miR-6797-5p
- hsa-miR-3187-5p
- hsa-miR-6133
- hsa-miR-6878-3p
- hsa-miR-6779-5p
- hsa-miR-4739
- hsa-miR-3679-5p
- hsa-miR-335-5p
